PMC5530464-13059 2017 1266 MOESM4 ESM.xlsx-Table S11-Table S11 Top 100 Up-Regulated Genes Due To ERF Knockdown In VCaP And LHS-AR Cell Line
Homo sapiens, Enrichr library Rummagene signatures

Study: PMC5530464
Set type: gene sets mined from supplementary tables of open-access papers
Resource: https://rummagene.com/

Labelled up (79):
- AMD1 (adenosylmethionine decarboxylase 1)
- CALR (calreticulin)
- CCND1 (cyclin D1)
- CDKN1A (cyclin dependent kinase inhibitor 1A)
- CKB (creatine kinase B)
- COX8A (cytochrome c oxidase subunit 8A)
- DDT (D-dopachrome tautomerase)
- DDTL (D-dopachrome tautomerase like)
- EEF1A1 (eukaryotic translation elongation factor 1 alpha 1)
- EEF1A1P5 (eukaryotic translation elongation factor 1 alpha 1 pseudogene 5)
- EEF1A2 (eukaryotic translation elongation factor 1 alpha 2)
- EIF4A2 (eukaryotic translation initiation factor 4A2)
- FTH1 (ferritin heavy chain 1)
- GAPDH (glyceraldehyde-3-phosphate dehydrogenase)
- GATA2 (GATA binding protein 2)
- HK2 (hexokinase 2)
- HSPA5 (heat shock protein family A (Hsp70) member 5)
- KRT19 (keratin 19)
- LRRC26 (leucine rich repeat containing 26)
- MT-CO1 (mitochondrially encoded cytochrome c oxidase I)
- MT-CO2 (mitochondrially encoded cytochrome c oxidase II)
- MT-CYB (mitochondrially encoded cytochrome b)
- MT-ND1 (mitochondrially encoded NADH dehydrogenase 1)
- MT-ND2 (mitochondrially encoded NADH dehydrogenase 2)
- MT-ND5 (mitochondrially encoded NADH dehydrogenase 5)
- MT-ND6 (mitochondrially encoded NADH dehydrogenase 6)
- MT1X (metallothionein 1X)
- MT2A (metallothionein 2A)
- NPY (neuropeptide Y)
- OAZ1 (ornithine decarboxylase antizyme 1)
- P4HB (prolyl 4-hydroxylase subunit beta)
- PABPC1 (poly(A) binding protein cytoplasmic 1)
- PABPC3 (poly(A) binding protein cytoplasmic 3)
- POLR2I (RNA polymerase II subunit I)
- PSMB4 (proteasome 20S subunit beta 4)
- RPL13A (ribosomal protein L13a)
- RPL15 (ribosomal protein L15)
- RPL17 (ribosomal protein L17)
- RPL18 (ribosomal protein L18)
- RPL19 (ribosomal protein L19)
- RPL24 (ribosomal protein L24)
- RPL26 (ribosomal protein L26)
- RPL26L1 (ribosomal protein L26 like 1)
- RPL27 (ribosomal protein L27)
- RPL38 (ribosomal protein L38)
- RPL6 (ribosomal protein L6)
- RPL9 (ribosomal protein L9)
- RPLP0 (ribosomal protein lateral stalk subunit P0)
- RPLP0P6 (ribosomal protein lateral stalk subunit P0 pseudogene 6)
- RPLP1 (ribosomal protein lateral stalk subunit P1)
- RPLP2 (ribosomal protein lateral stalk subunit P2)
- RPS10 (ribosomal protein S10)
- RPS12 (ribosomal protein S12)
- RPS13 (ribosomal protein S13)
- RPS14 (ribosomal protein S14)
- RPS15 (ribosomal protein S15)
- RPS16 (ribosomal protein S16)
- RPS18 (ribosomal protein S18)
- RPS19 (ribosomal protein S19)
- RPS2 (ribosomal protein S2)
- RPS25 (ribosomal protein S25)
- RPS27A (ribosomal protein S27a)
- RPS3A (ribosomal protein S3A)
- RPS4X (ribosomal protein S4 X-linked)
- RPS5 (ribosomal protein S5)
- RPS6 (ribosomal protein S6)
- RPS7 (ribosomal protein S7)
- RPS8 (ribosomal protein S8)
- SDC1 (syndecan 1)
- SELENBP1 (selenium binding protein 1)
- SLC45A3 (solute carrier family 45 member 3)
- STEAP1 (STEAP family member 1)
- STEAP1B (STEAP family member 1B)
- TBX3 (T-box transcription factor 3)
- TMEM134 (transmembrane protein 134)
- TPT1 (tumor protein, translationally-controlled 1)
- TPT1P8 (TPT1 pseudogene 8)
- TSPAN3 (tetraspanin 3)
- UBE2E1 (ubiquitin conjugating enzyme E2 E1)
